Elevated bronchoalveolar lavage fluid eosinophil proportion
Homo sapiens, Human Phenotype Ontology gene annotations

Usually, eosinophils make up less than 0.5% of all cells found in the broncho-alveloar lavage fluid. But in eosinophilic lung disease, the eosinophil cell proportion typically represents more than 25%. Comment: An elevated level of eosinophil cells are also a result of infections, or an allergic reaction or can be drug-induced.

Identifier: HP:0032987
Parent terms: is a Abnormal cellular composition of bronchoalveolar fluid

Genes with this phenotype in their diseases (1):
- SFTPA1 (surfactant protein A1): interstitial lung disease 1 (OMIM:619611, 1/2)
